Organism: Mus musculus
Source: miEAA, NPInter mature

microRNAs (4):
mmu-miR-144-3p, mmu-miR-183-5p, mmu-miR-802-5p, mmu-miR-882

microRNA set: NONMMUG039807
